AGS-16C3F
Homo sapiens, Harmonizome dataset DGIdb Drug Targets 2026

Link: https://dgidb.org/results?searchType=drug&searchTerms=AGS-16C3F
Set type: drug
Association: protein-drug associations by data aggregation and curation
Measurement: association by data aggregation

Genes (16):
ENPP3, TUBA1C, TUBB2B, TUBA3E, TUBA3C, TUBB4A, TUBA4A, TUBB3, TUBB6, TUBB8, TUBA1B, TUBA1A, TUBB4B, TUBB2A, TUBB1, TUBB
